Tripartite motif-containing 24 (TRIM24)
Therapeutic Target Database, literature-reported target

Gene: TRIM24
Synonyms: Tripartite motif-containing protein 24; Transcription intermediary factor 1-alpha; TIF1A; TIF1-alpha; TIF1; RNF82; RING-type E3 ubiquitin transferase TIF1-alpha; RING finger protein 82; E3 ubiquitin-protein ligase TRIM24
Class: Acyltransferase
EC number: EC 2.3.2.27
Function: Interacts with chromatin depending on histone H3 modifications, having the highest affinity for histone H3 that is both unmodified at 'Lys-4' (H3K4me0) and acetylated at 'Lys-23' (H3K23ac). Has E3 protein-ubiquitin ligase activity. Promotes ubiquitination and proteasomal degradation of p53/TP53. Plays a role in the regulation of cell proliferation and apoptosis, at least in part via its effects on p53/TP53 levels. Up-regulates ligand-dependent transcription activation by AR, GCR/NR3C1, thyroid hormone receptor (TR) and ESR1. Modulates transcription activation by retinoic acid (RA) receptors, including RARA. Plays a role in regulating retinoic acid-dependent proliferation of hepatocytes. Transcriptional coactivator that interacts with numerous nuclear receptors and coactivators and modulates the transcription of target genes.

Drugs by highest clinical status
Investigative: PMID25974391C34 (inhibitor)
